Organism: Homo sapiens
Source: Harmonizome dataset GO Molecular Function Annotations 2023
Set type: molecular function
Association: gene-molecular function associations from curated gene annotations
Measurement: association by literature curation

Genes (21):
CHRAC1, POLA1, POLB, POLD1, POLD3, POLDIP2, POLE, POLE2, POLE3, POLE4, POLG, POLH, POLI, POLL, POLM, POLN, POLQ, PRIMPOL, REV1, REV3L, TENT4A

Gene set: DNA-directed DNA polymerase activity
Catalysis of the reaction: deoxynucleoside triphosphate + DNA(n) = diphosphate + DNA(n+1); the synthesis of DNA from deoxyribonucleotide triphosphates in the presence of a DNA template and a 3'hydroxyl group. (Gene Ontology, GO_0003887)
Link: http://amigo.geneontology.org/amigo/term/GO:0003887
